microRNA set: regulation of cellular respiration (GO:0043457)
Species: Homo sapiens
Database: miEAA, GO Annotations indirect mature

microRNAs (121):
- hsa-let-7a-5p
- hsa-let-7b-5p
- hsa-let-7c-5p
- hsa-let-7d-5p
- hsa-let-7e-5p
- hsa-let-7f-5p
- hsa-let-7g-5p
- hsa-let-7i-5p
- hsa-miR-101-3p
- hsa-miR-1184
- hsa-miR-125a-3p
- hsa-miR-1273h-5p
- hsa-miR-1304-3p
- hsa-miR-1307-3p
- hsa-miR-1323
- hsa-miR-133a-3p
- hsa-miR-133b
- hsa-miR-136-5p
- hsa-miR-149-3p
- hsa-miR-155-5p
- hsa-miR-1827
- hsa-miR-1915-3p
- hsa-miR-193b-5p
- hsa-miR-197-3p
- hsa-miR-2113
- hsa-miR-212-5p
- hsa-miR-221-3p
- hsa-miR-26a-5p
- hsa-miR-30b-3p
- hsa-miR-31-3p
- hsa-miR-3135b
- hsa-miR-3155a
- hsa-miR-3155b
- hsa-miR-3170
- hsa-miR-3190-5p
- hsa-miR-3192-5p
- hsa-miR-346
- hsa-miR-3652
- hsa-miR-3675-3p
- hsa-miR-3689a-3p
- hsa-miR-3689b-3p
- hsa-miR-3689c
- hsa-miR-370-3p
- hsa-miR-374c-3p
- hsa-miR-378a-5p
- hsa-miR-3926
- hsa-miR-3927-3p
- hsa-miR-3934-5p
- hsa-miR-411-5p
- hsa-miR-4284
- hsa-miR-4312
- hsa-miR-4418
- hsa-miR-4423-5p
- hsa-miR-4430
- hsa-miR-4436b-5p
- hsa-miR-4451
- hsa-miR-4458
- hsa-miR-4500
- hsa-miR-4638-5p
- hsa-miR-4649-3p
- hsa-miR-4684-5p
- hsa-miR-4722-5p
- hsa-miR-4726-3p
- hsa-miR-4728-5p
- hsa-miR-4733-5p
- hsa-miR-4735-5p
- hsa-miR-4757-5p
- hsa-miR-4772-3p
- hsa-miR-4775
- hsa-miR-4781-3p
- hsa-miR-4786-5p
- hsa-miR-484
- hsa-miR-490-3p
- hsa-miR-5010-3p
- hsa-miR-509-3-5p
- hsa-miR-509-5p
- hsa-miR-548c-3p
- hsa-miR-548o-3p
- hsa-miR-548s
- hsa-miR-5582-3p
- hsa-miR-590-3p
- hsa-miR-615-3p
- hsa-miR-640
- hsa-miR-6501-5p
- hsa-miR-652-3p
- hsa-miR-655-5p
- hsa-miR-6722-5p
- hsa-miR-6741-3p
- hsa-miR-6744-3p
- hsa-miR-6764-5p
- hsa-miR-6771-3p
- hsa-miR-6778-3p
- hsa-miR-6779-5p
- hsa-miR-6780a-5p
- hsa-miR-6785-5p
- hsa-miR-6790-3p
- hsa-miR-6799-5p
- hsa-miR-6808-5p
- hsa-miR-6821-3p
- hsa-miR-6831-5p
- hsa-miR-6832-5p
- hsa-miR-6838-3p
- hsa-miR-6840-3p
- hsa-miR-6849-3p
- hsa-miR-6855-5p
- hsa-miR-6878-3p
- hsa-miR-6883-5p
- hsa-miR-6890-3p
- hsa-miR-6890-5p
- hsa-miR-6893-3p
- hsa-miR-6893-5p
- hsa-miR-6894-5p
- hsa-miR-7106-5p
- hsa-miR-7156-3p
- hsa-miR-744-3p
- hsa-miR-764
- hsa-miR-7851-3p
- hsa-miR-7977
- hsa-miR-940
- hsa-miR-96-5p
- hsa-miR-98-5p
